Relations of Homo sapiens RNF128 in curated interaction databases, through Pathway Commons

RNF128 interacts with AAMP (BioGRID) [PMID 32614325]; ALDH1B1 (BioGRID) [PMID 32614325]; APLP2 (BioGRID) [PMID 32614325]; APPBP2 (IntAct/BioGRID) [PMID 25416956]; ATP6V0A1 (BioGRID) [PMID 32614325]; ATP6V0A2 (BioGRID) [PMID 32614325]; BTRC (BioGRID) [PMID 31715145]; CANX (BioGRID) [PMID 32614325]; CD151 (HPRD) [PMID 18713730]; CD40LG (BioGRID/HPRD) [PMID 18641297]; CD81 (HPRD) [PMID 18713730]; CD83 (BioGRID) [PMID 19542455]; CEP76 (IntAct/BioGRID) [PMID 25416956, 32296183]; CTNNB1 (BioGRID) [PMID 35035697]; DDX39A (BioGRID) [PMID 32393512]; DNAJB11 (BioGRID) [PMID 32614325]; DNAJC13 (BioGRID) [PMID 32614325]; FAM131B (BioGRID) [PMID 32614325]; GLG1 (BioGRID) [PMID 32614325]; HAX1 (BioGRID) [PMID 32614325]; HFE (BioGRID) [PMID 33961781]; HLA-A (BioGRID) [PMID 32614325]; ITCH (BioGRID) [PMID 32614325]; ITM2B (BioGRID) [PMID 32614325]; LMAN2 (BioGRID) [PMID 32614325].
RNF128 interacts with LMAN2L (BioGRID) [PMID 32614325]; LSR (BioGRID) [PMID 32614325]; NEDD4L (BioGRID) [PMID 32614325]; OTUB1 (BioGRID/HPRD) [PMID 14661020]; PON2 (BioGRID) [PMID 32614325]; PRKN (BioGRID) [PMID 35256949]; PTK7 (BioGRID) [PMID 32614325]; PTPRF (BioGRID) [PMID 32614325]; RAB11FIP1 (BioGRID) [PMID 32614325]; RNF149 (BioGRID) [PMID 33961781]; SDF2 (BioGRID) [PMID 32614325]; SDF2L1 (BioGRID) [PMID 32614325]; SLC30A5 (BioGRID) [PMID 32614325]; SLC30A6 (BioGRID) [PMID 32614325]; SLC39A10 (BioGRID) [PMID 32614325]; SLC7A2 (BioGRID) [PMID 32614325]; SNX17 (IntAct/BioGRID) [PMID 32296183]; SSR1 (BioGRID) [PMID 32614325]; TBK1 (BioGRID) [PMID 27776110]; TFRC (BioGRID) [PMID 32614325]; TM9SF3 (BioGRID) [PMID 32614325]; TMEM59 (BioGRID) [PMID 33961781]; TMX1 (BioGRID) [PMID 32614325]; TNFRSF10B (BioGRID) [PMID 32614325]; TP53 (BioGRID) [PMID 23370271, 31715145].
RNF128 interacts with UBE2D1 (BioGRID) [PMID 12705856, 31715145, 34416429]; UBE2D3 (BioGRID) [PMID 34416429]; UBE2E1 (BioGRID) [PMID 12705856]; UBE2H (BioGRID) [PMID 12705856]; UBE2I (IntAct/BioGRID) [PMID 19549727]; UBE2N (BioGRID/HPRD) [PMID 12705856]; UBE2T (IntAct/BioGRID) [PMID 19549727]; UBQLN2 (IntAct/BioGRID) [PMID 32296183]; USP8 (BioGRID/HPRD) [PMID 14661020]; WDR6 (BioGRID) [PMID 32614325]; WLS (BioGRID) [PMID 32614325]; WWP2 (BioGRID) [PMID 32614325]; ZDHHC5 (BioGRID) [PMID 32614325].